Disease: autosomal recessive proximal renal tubular acidosis
Species: Homo sapiens
Database: GenCC gene-disease validity submissions
Identifier: MONDO:0011422

Genes (1):
- SLC4A4 (solute carrier family 4 member 4): strong (autosomal recessive, Ambry Genetics); strong (autosomal recessive, Labcorp Genetics (formerly Invitae)) PMID:11274232 PMID:15085340; supportive (autosomal recessive, Orphanet); strong (autosomal recessive, PanelApp Australia) PMID:10545938 PMID:11274232; 2 more
